# lactate transport

Organism: Homo sapiens
Source: Harmonizome dataset GO Biological Process Annotations 2015
Set type: biological process

The directed movement of lactate into, out of or within a cell, or between cells, by means of some agent such as a transporter or pore. Lactate is 2-hydroxypropanoate, CH3-CHOH-COOH; L(+)-lactate is formed by anaerobic glycolysis in animal tissues, and DL-lactate is found in sour milk, molasses and certain fruit juices. (Gene Ontology, GO_0015727)

Genes (7):
SLC16A12, SLC16A5, EMB, SLC16A3, SLC16A7, SLC16A8, SLC16A1

Link: http://amigo.geneontology.org/amigo/term/GO:0015727
